Disease: familial spontaneous pneumothorax
Species: Homo sapiens
Database: GenCC gene-disease validity submissions
Identifier: MONDO:0008259

Genes (1):
- FLCN (folliculin): moderate (autosomal dominant, Ambry Genetics); strong (autosomal dominant, Genomics England PanelApp); supportive (autosomal dominant, Orphanet) PMID:15657874 PMID:18505456
